pedunculus of larval mushroom body
Drosophila melanogaster, Alliance of Genome Resources curated wild-type expression

Pedunculus of the larval mushroom body.

Identifier: FBbt:00110187
Synonyms: larval peduncle; MB-P1
Parent terms: is a mushroom body pedunculus; part of embryonic/larval mushroom body

Genes expressed here (4):
- Tdc2 (Tyrosine decarboxylase 2): (third instar larval stage, in situ reporter) PMID:18205208
- ey (eyeless): (first instar larval stage, immunohistochemistry) PMID:27455861
- Atg1 (Autophagy-related 1): (third instar larval stage, immunohistochemistry) PMID:21589871
- ChAT (Choline acetyltransferase): (third instar larval stage, in situ reporter) PMID:20702697; (third instar larval stage, in situ reporter) PMID:18205208
